GO term: 'de novo' AMP biosynthetic process
Species: Escherichia coli K-12
Database: Gene Ontology annotations
Description: The chemical reactions and pathways resulting in the formation of adenosine monophosphate (AMP) from inosine 5'-monophosphate (IMP).
Identifier: GO:0044208
Parent terms: is a AMP biosynthetic process
Aspect: biological process
Evidence codes: IBA biological aspect of ancestor; IEA electronic annotation

Genes annotated directly (2):
- purA (adenylosuccinate synthetase): involved in, IBA; IEA
- purB (adenylosuccinate lyase): involved in, IEA
